microRNA set: GO0003056 regulation of vascular smooth muscle contraction
Species: Homo sapiens
Database: miEAA, miRWalk GO mature

microRNAs (10):
- hsa-miR-128-3p
- hsa-miR-34a-5p
- hsa-miR-93-3p
- hsa-miR-296-3p
- hsa-miR-497-5p
- hsa-miR-181a-5p
- hsa-miR-101-3p
- hsa-miR-424-5p
- hsa-miR-335-5p
- hsa-miR-30c-5p
